# KLF13 (KLF transcription factor 13)

Organism: Homo sapiens
Source: ChIP-Atlas target genes
Method: ChIP-seq peaks within 1 kb of the transcription start site, averaged over public experiments; at most 1,000 genes are listed

Genes ranked by mean peak score (1000):
NPAS4, PDE8A, TSC1, GFI1B, MAP1LC3C, PISD, XKR7, IQSEC3, DDAH2, INSM2, UBFD1, EARS2, FBXW8, PDIK1L, AP3D1, GOLGA3, KLF13, INO80B, NBPF1, NMNAT1, LZIC, SUGCT, MPLKIP, SELENOW, DHDDS,
NFU1, E2F6, GTF2H4, PRMT2, CFAP20, SPATC1L, SLC12A9, CTR9, DIAPH1, NOL7, TTC4, POLR3B, IBA57, PEX10, MCRS1, CDC25A, PAK4, TMEM222, ZBTB9, MTRNR2L2, CTNNB1, IQCH, AAGAB, MRPL40, HIRA,
DENR, FBXO22, CRCP, HTR5A, ADPRS, RAB11A, GET4, POLA1, TIMM50, POR, EDC3, ZMPSTE24, NUF2, UBE2Q1, SHF, PSMF1, FUS, NDUFAB1, LSG1, ZBTB49, LYAR, PLD6, TMEM242, CCNI, USP30,
TAP1, PSMB9, ERLIN2, USPL1, MICU1, HMGB1, TSN, CELSR3, ADAM15, TBC1D13, RBM28, SETD1A, CNOT4, CRKL, POLR3E, MARCHF8, PPP5D1P, CALM3, POLR2J3, RTL10, GNB1L, SDHAF3, MYO9B, HAUS8, CCNT2,
NUP35, RPS3A, NRL, DCAF11, ZBTB45, PDCD6IP, EIF2D, PINX1, WASHC2C, LRP6, SF3A3, HPS5, GTF2H1, NCOA7, RAB37, CIAO3, GNE, UCKL1, KCTD9, CDCA2, CPLX2, GPATCH1, TRDMT1, TBC1D17, AKT1S1,
STX16, MTRNR2L8, STAM2, KCTD5, UBE2B, CDKL3, PAFAH2, CASC3, LSM11, DCAF10, METTL2A, TCF3, PRR19, PAFAH1B3, VEZT, FGD6, DCP1A, CDK5RAP3, OPLAH, PEX3, ADAT2, L1CAM, NRBF2, DPY19L4, ZSCAN26,
GABARAP, NME1-NME2, NME1, CENPS-CORT, CENPS, METTL2B, TIPARP, GTF2F2, CAB39, DHRS13, KANSL3, CHGB, ZNF764, AVPI1, DYNC2I2, SMYD5, CA5B, VPS37A, RNF130, CNOT7, MED23, GLRA1, TBCB, POLR2I, LTA4H,
HEXIM2, DYNC1I2, VPS28, LGR6, ZNF408, EFCAB11, ARHGAP1, SERTAD3, PEF1, BPHL, CLPTM1, VAMP4, TPR, ODR4, RIF1, SF3A2, PLEKHJ1, DCP1B, ASAH1, SLC25A40, DBF4, DTD1, RPS7, HEATR5A, MMUT,
CENPQ, DPP8, DSTYK, MED20, BYSL, TSEN34, ZNF784, TATDN3, NSL1, NEURL2, CTSA, IPO4, TRIP4, KLF16, CDK4, CATSPERG, MAPK8IP3, PRPSAP1, ABCF1, WDR43, HACE1, BRWD1, AJUBA, ATG101, RPL5,
WASHC2A, ERGIC3, KDM3A, SNRPE, MRPL55, COG7, ODAD1, PRELID2, DPP9, TFPT, PRPF31, DDIT4, TFRC, DHX40, TRUB2, COQ4, MCM7, FOSB, AP4M1, MTHFD1L, SHC1, CKS1B, UTP25, CCNG2, DKKL1,
SLC39A6, ZMYM6, PPARD, ACBD6, UBE2H, SMIM30, DYNC2H1, CCNL1, WDR36, TBC1D30, GNS, ANKRD36C, METTL9, SETD4, HDAC4, EPHA10, H4C3, CNTRL, C5, COPG2, HEMK2, BARHL1, ZCCHC7, VTA1, NMBR,
WBP1L, TPH2, SECISBP2L, SOAT1, SLC44A1, HSPE1-MOB4, HSPE1, HSPD1, PMS2, EIF2B3, AIMP2, WDR27, WASF2, C6orf120, METTL1, EEF1AKMT3, INKA2, DDX20, UBE3C, STAT3, MTF2, FAM3C, PPM1F, NDUFS7, MRPL48,
CPPED1, PFDN4, KATNA1, BLOC1S1, SUPT7L, SLC4A1AP, CNDP2, MLEC, RPP40, NADK2, USP32, EIF3B, CD46, DTD2, SRSF7, GUK1, CDIP1, GTPBP3, SRCAP, LOC730183, VPS29, RAD9B, SHPRH, NDUFS3, KBTBD4,
PTP4A2, NUDT3, COPS7A, CCDC97, MINK1, FRA10AC1, TOP3B, SLC7A6OS, PRMT7, CCDC90B, ASCC1, ANKRD36, ANAPC16, AMZ2, USP35, TMEM102, KCTD21, KPTN, MOB4, CDK11B, VPS11, POLG, TJP3, ATP6V0D1, RNPS1,
NECAP2, GCFC2, BSDC1, ITGB1BP1, CPSF3, PRAME, LHFPL5, DYNLT1, KIF2A, HNRNPL, SEC22C, NKTR, H4C15, H4C14, PUS10, PEX13, BAG6, TRAF4, NUP214, GTF2H2C, HCFC2, GLT8D2, ZNF391, TSLIG1, RBBP4,
PPP6R1, CENPH, VARS1, RAB5A, NAGK, EFHB, ATP5MC2, SPRYD4, SELENOH, HSPB1, DNAJC13, TMEM44, PIK3R3, KMT2A, UBE3B, CFDP1, RPL22, CR1L, POLE4, PLK3, HNRNPLL, RPS6KC1, HDAC2, CYB5R4, ZKSCAN2,
ZNFX1, SLC25A32, DCAF13, CCAR2, TTBK2, RBBP5, PRRG2, NOSIP, PCIF1, XYLB, GTF3C3, DIP2A, ZNF487, STAT6, HAX1, THRAP3, NCOA3, ZNF581, VAC14, ZNF76, RMND1, DCPH1, PAF1, NSFL1C, ZNF624,
NRAS, NR4A1, BCL7C, ATIC, MFN2, SLC35E2A, ZNF576, IRGQ, INTS12, GSTCD, C17orf75, ZNF558, KDM1A, NOTCH2NLC, MFSD1, WTAP, SOD2, CCT2, TNPO3, VPS33A, TAF6, CNPY4, RABEP2, CSNK1D, CNOT6,
CALCOCO1, ASPSCR1, GTF3C4, DDX31, ACBD7, TENT5C, LZTR1, ZNF260, TXNL4A, RBFA, AP3S2, MBTD1, FARSB, TSLIG3C, ATP5F1E, PFDN2, NIT1, HACL1, GTF2H2C_2, BTD, NIPSNAP1, DMAP1, VPS26C, ZNF529, NEK2,
MRPL39, SRP9, TMEM208, FBXL9P, GMCL1, PHF5A, DVL2, CALM2, ACO2, VSIR, RBM8A, NYAP1, RTF2, ENDOV, RPL37, PELP1, GAR1, MSTO1, ZNF383, WEE1, EGLN2, SAYSD1, STX18, MARCHF7, TRIM37,
PPIP5K2, GIN1, CCDC88A, YTHDC1, UBE2L3, TIMCC, SURF6, CWC25, CREBL2, MBOAT7, FBXL19, KDM5A, CCDC77, TAF11, ATR, ANKS1A, TOR1B, PGBD2, AURKAIP1, STMP1, TIMELESS, CIAO2B, CES2, TARDBP, CD320,
REXO4, KMT2D, COMMD2, GTF2H2, ZNF180, UBB, TMEM43, CHCHD4, CCDC59, BTBD8, ZSCAN32, ZNF174, TMEM259, PRKCSH, NUDCD3, ODAD3, RIPK1, NOP16, HIGD2A, SERBP1, LIG3, ZBTB35, LAMTOR5, LYSMD3, NUP54,
ERLEC1, CNPY3, ASB3, VDAC2, MTX2, SLC39A11, HECTD1, PHF20, VTI1B, PUF60, NOL8, CENPP, TMEM52, ABCB10, ZSWIM9, LIG1, GRPEL2, ANKRD36B, RNF141, H4C11, TRMT61B, SAMD4B, SAMD1, CDK5RAP1, SKIC2,
RBSN, NELFE, ZNF696, ZSCAN31, RPL31, ZNF571, ZNF540, ZCWPW1, MEPCE, DIMT1, PLEKHM3, JMJD1C, DNAJC11, ZNF384, XPC, LSM3, TMEM150A, SST, LARS2, SIRT2, NFKBIB, DYRK3, ABCC6, MAPK8IP2, KPNA5,
ZFPL1, UTP11, MRPS31, CDCA5, SMARCC1, PPIL1, STOML1, SNAP25, RPS8, TSEN15, SUPT3H, MGAT1, ATG7, HBQ1, SEC11A, ALAD, SLC35A3, SCAPER, HINT3, B3GAT3, DHRS4L2, ALKBH3, WASF1, PSMG1, CDC40,
ZSCAN12, SEC13, WRAP73, TEFM, RRP1B, NAMPT, HSF2BP, EIF4A3, EEF2KMT, TTC28, SLC24A1, LEMD3, INTS14, HEMK1, FBH1, ATAD3A, ANKRD16, ACACA, GSK3A, USP4, CUL7, ASMTL, ZNF292, UBE2D3, COPS6,
HNRNPR, ZNF45, MTHFD2, LUC7L2, LRRC59, CRY1, RHEB, DARS1, ZC3H10, TTLL11, GID4, ATPAF2, HNRNPA2B1, COA6, CCDC146, CBX3, TRMO, TMEM248, SMARCAL1, HECA, H4C2, FBXO33, TTC8, HPS3, TOE1,
NSD2, MUTYH, PPIG, EIF3C, LUC7L3, ZNF3, NOC3L, NDUFB3, MRPL44, HYCC2, C2CD5, ZNF461, THNSL1, GP1BB, DNAJC28, VPS13B, RNASET2, PCNX4, ADAMTS10, IREB2, GPR137, C10orf143, NLE1, C15orf61, ZNF843,
USP14, SPRED1, NAP1L1, AATF, ECH1, XPO5, RITA1, POLH, PGRMC2, GINS1, DDX54, CLPB, CDIPT, BIRC5, TMEM87A, GANC, WDFY2, MFF, SIRT5, CHEK1, BRPF1, EVI5, U2AF2, TSNAXIP1, SLX1B,
SLX1A, RANBP10, CENPN, BOLA2B, BOLA2, SLC2A4, PGAM5, WDR55, TLR5, OS9, MRPS16, JOSD2, HMG20B, UTP3, PPAT, PAICS, AP1AR, PTGER3, FBRS, THAP1, NRDC, SMDT1, SLC39A3, ISOC1, HEXA,
ARL6IP1, ZFP62, RBKS, COQ8B, BABAM2, STXBP3, ABT1, PHF13, DDX1, CHCHD6, BICD2, PPP1R11, TOR1A, TBX18, FAM227B, DTWD1, TRMT2A, RANBP1, FBXL13, ARMC10, GAGE2C, GAGE2B, GAGE2A, CMTR2, RAPGEF3,
ITGB3BP, EFCAB7, NFYC, IARS1, ULBP1, EDC4, ZBTB40, PIP4K2B, PEPD, RMC1, ACBD3, TEN1, TBCD, ITPR1, CHID1, CERS5, CACTIN, ACOX1, SMG7, FANCL, SLC33A1, TIPRL, SYP, RRP15, NUBP1,
ACYP2, VPS45, TRIM44, PYURF, PRMT5, PIGY, HERC3, RPL15, NKIRAS1, MTR, SS18, SPATA24, EPM2A, PSMD9, MNAT1, ITFG2, HUS1, HPD, B3GALNT2, SF3B6, MOB3A, KPNB1, IZUMO4, FAM228B, EFCAB13,
CD164, PRKRA, PJVK, MRPL1, KDSR, CCDC91, BMS1, BCAT2, ZFP1, ATAD3B, ZNF382, RANBP3, MXD3, RBM15, PTPN23, TRAPPC14, BTBD10, TINF2, SNX14, PDP2, MIS18A, LYRM4, IFNAR1, FARS2, EXOC2,
CLK3, ARL4A, PEMT, DNAJB12, PAIP2, NEURL4, ICE1, HIPK1, FAM53C, DGCR6L, CDC25C, TM9SF4, POLD1, RAB33B, PLA2G15, MAP2K1, ASB6, MEGF8, LEMD2, HSPA9, RPL8, PSMD7, OGG1, TNFRSF21, TEAD2,
SH2D3A, TTC9C, PTPRS, HNRNPUL2, COX10, H4C12, OGDHL, CCDC107, TCAIM, PSMC4, CYP51A1, WDR59, RPS20, PHIP, ZKSCAN8, THUMPD2, MIPOL1, DIABLO, MSL2, ZSCAN22, UBA6, SLC38A12, SYS1, SLF2, SLC35F5,
ORAI1, NAT9, ITPRID2, KCTD13, XPNPEP3, ST13, SNRNP200, SNAP29, PI4KA, DACT3, ANKRD12, SSBP1, SRSF2, SEC23A, MFSD11, MAP3K7, C14orf119, ACIN1, DYRK1B, CALR, REXO5, POLDIP3, NBPF11, ERI2, ZNF335,
MECR, KIAA1191, SLC25A21, SLC25A13, ORC4, MBD5, LTV1, LRRC8A, KYAT1, CYP20A1, ZFAND3, KAT5, ALDOA, AGPS, SNAPC5, RPL23, MAN2C1, RNASEH1, MTCH1, BLOC1S5, TMEM127, RPS19, PTOV1, EXD2, COPS7B,
CIAO1, ATRN, ARIH1, WWOX, TCAF2, HERC5, SEPTIN5, IMPA1, PMVK, CCDC28A, HAGH, FAHD1, WIPF2, TANGO6, SC5D, RPL27, MED15, YWHAQ, SRRD, SNRNP70, SF3B5, PRKAR1A, HPS4, ADPGK, ZNF599,
SMARCA5, PNKP, PLEKHG2, MIDN, BLCAP, ZNF668, ZNF646, XPO6, UBE2Z, TMED1, DYNLT2, HIBCH, ERMARD, DNAAF8, ANKS3, LRRC37A3, EIF3CL, UNC80, POLR3D, NDUFAF5, H1-2, ESF1, ABHD4, TRMT6, PHF3
